# negative regulation of intrinsic apoptotic signaling pathway in response to DNA damage (GO:1902230)

Organism: Mus musculus
Source: miEAA, GO Annotations indirect mature

microRNAs (23):
mmu-let-7b-5p, mmu-miR-101a-3p, mmu-miR-124-3p, mmu-miR-125b-5p, mmu-miR-134-5p, mmu-miR-140-5p, mmu-miR-149-5p, mmu-miR-15a-5p, mmu-miR-17-5p, mmu-miR-210-3p, mmu-miR-27b-3p, mmu-miR-301b-3p, mmu-miR-30a-5p, mmu-miR-30c-5p, mmu-miR-340-5p, mmu-miR-3471, mmu-miR-34b-5p, mmu-miR-425-5p, mmu-miR-466d-5p, mmu-miR-466i-5p, mmu-miR-466k, mmu-miR-466l-5p, mmu-miR-9-5p
